Organism: Mus musculus
Source: Gene Ontology annotations
Aspect: biological process
Evidence codes: IEA electronic annotation; IMP mutant phenotype; ISO sequence orthology; ISS sequence or structural similarity

Genes annotated directly (9):
- Ccr7 (C-C motif chemokine receptor 7): involved in, IMP PMID:20176793
- Casp4 (caspase 4, apoptosis-related cysteine peptidase): involved in, IEA
- F2r (coagulation factor II thrombin receptor): acts upstream of or within, IMP PMID:18305483
- Mefv (Mediterranean fever): involved in, ISS; ISO
- S1pr3 (sphingosine-1-phosphate receptor 3): acts upstream of or within, IMP PMID:18305483
- Arg2 (arginase type II): involved in, IMP PMID:27074721
- Foxp1 (forkhead box P1): involved in, ISO
- Sirpa (signal-regulatory protein alpha): involved in, ISO
- Sphk1 (sphingosine kinase 1): acts upstream of or within, IMP PMID:18305483

Further genes annotated to more specific terms (93):
- Acp5 (acid phosphatase 5, tartrate resistant)
- Ager (advanced glycosylation end product-specific receptor)
- Aim2 (absent in melanoma 2)
- Apoa1 (apolipoprotein A-I)
- App (amyloid beta precursor protein)
- Aqp4 (aquaporin 4)
- Arrb2 (arrestin, beta 2)
- Camp (cathelicidin antimicrobial peptide)
- Casp1 (caspase 1)
- Casp8 (caspase 8)
- Ccl19 (C-C motif chemokine ligand 19)
- Ccl3 (C-C motif chemokine ligand 3)
- Ccn1 (cellular communication network factor 1)
- Ccr5 (C-C motif chemokine receptor 5)
- Cd36 (CD36 molecule)
- Chrna7 (cholinergic receptor, nicotinic, alpha polypeptide 7)
- Clec7a (C-type lectin domain family 7, member a)
- Cptp (ceramide-1-phosphate transfer protein)
- Cx3cr1 (C-X3-C motif chemokine receptor 1)
- Egr1 (early growth response 1)
- Elf4 (E74 like ETS transcription factor 4)
- Errfi1 (ERBB receptor feedback inhibitor 1)
- F2rl1 (F2R like trypsin receptor 1)
- Ffar1 (free fatty acid receptor 1)
- Ffar4 (free fatty acid receptor 4)
- Fzd5 (frizzled class receptor 5)
- Gbp5 (guanylate binding protein 5)
- Gdnf (glial cell line derived neurotrophic factor)
- Ghrl (ghrelin)
- Ghsr (growth hormone secretagogue receptor)
- Git1 (GIT ArfGAP 1)
- Gltpd2 (glycolipid transfer protein domain containing 2)
- Gsdma3 (gasdermin A3)
- Gsdmd (gasdermin D)
- Gstp1 (glutathione S-transferase, pi 1)
- Gstp2 (glutathione S-transferase, pi 2)
- Gstp3 (glutathione S-transferase pi 3)
- Hk1 (hexokinase 1)
- Hmgb1 (high mobility group box 1)
- Hspb1 (heat shock protein family B (small) member 1)
- Ifi207 (interferon activated gene 207)
- Ifnar1 (interferon (alpha and beta) receptor 1)
- Ifng (interferon gamma)
- Igf1 (insulin-like growth factor 1)
- Il17a (interleukin 17A)
- Il6 (interleukin 6)
- Inava (innate immunity activator)
- Isl1 (ISL1 transcription factor, LIM/homeodomain)
- Jak2 (Janus kinase 2)
- Lilra5 (leukocyte immunoglobulin-like receptor, subfamily A (with TM domain), member 5)
- Lpl (lipoprotein lipase)
- Malt1 (MALT1 paracaspase)
- Myd88 (myeloid differentiation primary response gene 88)
- Naip5 (NLR family, apoptosis inhibitory protein 5)
- Nek7 (NIMA (never in mitosis gene a)-related expressed kinase 7)
- Nlrc3 (NLR family, CARD domain containing 3)
- Nlrc4 (NLR family, CARD domain containing 4)
- Nlrp1a (NLR family, pyrin domain containing 1A)
- Nlrp1b (NLR family, pyrin domain containing 1B)
- Nlrp3 (NLR family, pyrin domain containing 3)
- Nlrp6 (NLR family, pyrin domain containing 6)
- Nod1 (nucleotide-binding oligomerization domain containing 1)
- Nod2 (nucleotide-binding oligomerization domain containing 2)
- P2rx7 (purinergic receptor P2X, ligand-gated ion channel, 7)
- Panx1 (pannexin 1)
- Pml (promyelocytic leukemia)
- Pycard (PYD and CARD domain containing)
- Rad21 (RAD21 cohesin complex component)
- Rela (Rela proto-oncogene, NFKB subunit)
- Ripk2 (receptor (TNFRSF)-interacting serine-threonine kinase 2)
- Serpinb1a (serine (or cysteine) peptidase inhibitor, clade B, member 1a)
- Serpinb1b (serine (or cysteine) peptidase inhibitor, clade B, member 1b)
- Serpinb1c (serine (or cysteine) peptidase inhibitor, clade B, member 1c)
- Serpinb3a (serine (or cysteine) peptidase inhibitor, clade B (ovalbumin), member 3A)
- Serpinb3b (serine (or cysteine) peptidase inhibitor, clade B (ovalbumin), member 3B)
- Serpinb3c (serine (or cysteine) peptidase inhibitor, clade B, member 3C)
- Serpinb3d (serine (or cysteine) peptidase inhibitor, clade B (ovalbumin), member 3D)
- Siglech (sialic acid binding Ig-like lectin H)
- Smad3 (SMAD family member 3)
- Spag11a (sperm associated antigen 11A)
- Stat3 (signal transducer and activator of transcription 3)
- Stmp1 (short transmembrane mitochondrial protein 1)
- Tlr2 (toll-like receptor 2)
- Tlr4 (toll-like receptor 4)
- Tlr6 (toll-like receptor 6)
- Tlr8 (toll-like receptor 8)
- Tnf (tumor necrosis factor)
- Tnfaip3 (tumor necrosis factor, alpha-induced protein 3)
- Trem2 (triggering receptor expressed on myeloid cells 2)
- Tyrobp (TYRO protein tyrosine kinase binding protein)
- Usp50 (ubiquitin specific peptidase 50)
- Wnt5a (WNT family member 5A)
- Zc3h12a (zinc finger CCCH type containing 12A)

GO term: regulation of interleukin-1 beta production
Any process that modulates the frequency, rate, or extent of interleukin-1 beta production.
Identifier: GO:0032651
Synonyms: regulation of IL-1 beta production
Parent terms: is a regulation of interleukin-1 production
Regulates: regulates interleukin-1 beta production
Child terms with annotated genes: negative regulation of interleukin-1 beta production (37); positive regulation of interleukin-1 beta production (61)
